# PROMAZINE HYDROCHLORIDE

Organism: Homo sapiens
Source: DGIdb

Targets (8):
- AR (androgen receptor): DTC
- DRD2 (dopamine receptor D2): inhibitor; ChEMBL
- DRD3 (dopamine receptor D3): inhibitor; ChEMBL
- DRD4 (dopamine receptor D4): inhibitor; ChEMBL
- EHMT2 (euchromatic histone lysine methyltransferase 2): DTC
- GFER (growth factor, augmenter of liver regeneration): DTC
- HTR2A (5-hydroxytryptamine receptor 2A): inhibitor; ChEMBL
- KCNH2 (potassium voltage-gated channel subfamily H member 2): DTC
